Organism: Homo sapiens
Source: miEAA, GO Annotations indirect mature

microRNAs (40):
- hsa-miR-1182
- hsa-miR-183-5p
- hsa-miR-3922-3p
- hsa-miR-421
- hsa-let-7c-3p
- hsa-miR-6879-5p
- hsa-miR-615-3p
- hsa-miR-3190-5p
- hsa-miR-647
- hsa-miR-7843-5p
- hsa-miR-92a-3p
- hsa-miR-30b-5p
- hsa-miR-5000-3p
- hsa-miR-18a-3p
- hsa-miR-664a-3p
- hsa-miR-6842-3p
- hsa-miR-300
- hsa-miR-6762-3p
- hsa-miR-4700-3p
- hsa-miR-2467-3p
- hsa-let-7b-5p
- hsa-miR-4779
- hsa-miR-210-3p
- hsa-miR-3176
- hsa-miR-369-3p
- hsa-miR-3936
- hsa-miR-4436b-3p
- hsa-let-7a-5p
- hsa-miR-4760-3p
- hsa-miR-604
- hsa-miR-6735-5p
- hsa-miR-1827
- hsa-miR-4435
- hsa-miR-4632-5p
- hsa-miR-4666b
- hsa-miR-136-5p
- hsa-miR-5689
- hsa-miR-4738-5p
- hsa-miR-21-5p
- hsa-miR-4436a

microRNA set: Scc2-Scc4 cohesin loading complex (GO:0090694)
